regulation of chylomicron remnant clearance
Mus musculus, Gene Ontology annotations

Any process that modulates the rate, frequency or extent of chylomicron remnant clearance. Chylomicron clearance is the process in which a chylomicron remnant is removed from the blood via receptor-mediated endocytosis into liver cells and its constituent parts degraded.

Identifier: GO:0090320
Parent terms: is a regulation of lipoprotein particle clearance
Regulates: regulates chylomicron remnant clearance
Child terms with annotated genes: positive regulation of chylomicron remnant clearance (1)
Aspect: biological process
Evidence codes: IMP mutant phenotype

Genes annotated directly (1):
- Ces1g (carboxylesterase 1G): acts upstream of or within, IMP PMID:23145182

Further genes annotated to more specific terms (1):
Gpihbp1
